Set: brain infarction
Species: Homo sapiens
Database: Harmonizome dataset DISEASES Experimental Gene-Disease Association Evidence Scores
Set type: disease
Association: gene-disease associations by integrating evidence from experimental studies
Measurement: genetic association by data aggregation from genome-wide association and other genetic association studies

Genes (18):
- TWIST1 (twist family bHLH transcription factor 1)
- HDAC9 (histone deacetylase 9)
- NINJ2 (ninjurin 2)
- ZFHX3 (zinc finger homeobox 3)
- ASB3 (ankyrin repeat and SOCS box containing 3)
- SUPT3H (SPT3 homolog, SAGA and STAGA complex component)
- PRKCH (protein kinase C eta)
- SPSB4 (splA/ryanodine receptor domain and SOCS box containing 4)
- IMPA2 (inositol monophosphatase 2)
- ALDH2 (aldehyde dehydrogenase 2 family member)
- FRY (FRY microtubule binding protein)
- DLG2 (discs large MAGUK scaffold protein 2)
- PCGF5 (polycomb group ring finger 5)
- MEOX2 (mesenchyme homeobox 2)
- ADCY8 (adenylate cyclase 8)
- RPL14P1 (ribosomal protein L14 pseudogene 1)
- CRYBG1 (crystallin beta-gamma domain containing 1)
- PUM3 (pumilio RNA binding family member 3)
